Organism: Candida albicans SC5314
Source: Candida Genome Database phenotype annotations

Genes whose perturbation gives this phenotype (3):
- VMA7 (H(+)-transporting V1 sector ATPase subunit F): null, homozygous diploid, classical genetics PMID:15870472
- VPS34 (phosphatidylinositol 3-kinase): null, homozygous diploid, classical genetics PMID:15870472
- PEP7 (Pep7p): null, homozygous diploid, classical genetics PMID:17005990

Phenotype: resistance to chemicals: decreased (zinc(2+))
Parent terms: is a resistance to chemicals: decreased
